Gene list: genotoxic induced apoptosis variant WBPhenotype:0000386
Species: Caenorhabditis elegans
Database: WormEnrichr library Phenotypes WormBase 2018
Set type: genes associated with a phenotype

Genes (26):
ufd-2 ced-3 mkk-4 jkk-1 atl-1 lin-45 mrg-1 K08A8.8 egl-1 sek-1 K08A8.4 cep-1 pmk-3 mek-1 ced-9 jnk-1 hus-1 nsy-1 F35C8.8 mpk-1 mek-2 pmk-1 clk-2 rad-51 abl-1
ced-4
